# Germ Cell and Embryonal Neoplasms

Organism: Rattus norvegicus
Source: Rat Genome Database disease ontology annotations
Further genes annotated only to more specific terms: 554
Evidence codes: ISO sequence orthology

Neoplasms composed of primordial GERM CELLS of embryonic GONADS or of elements of the germ layers of the EMBRYO, MAMMALIAN. The concept does not refer to neoplasms located in the gonads or present in an embryo or FETUS.

Genes annotated directly (41):
- Abcb1a (ATP binding cassette subfamily B member 1A): disease progression, ISO PMID:9713510
- Afp (alpha-fetoprotein): ISO PMID:18203521
- Alpl (alkaline phosphatase, biomineralization associated): ISO PMID:10547581
- Arid1a (AT-rich interaction domain 1A): ISO from ClinVar PMID:26384299
- Atf7ip (activating transcription factor 7 interacting protein): ISO from CTD PMID:20543847
- Birc5 (baculoviral IAP repeat-containing 5): ISO PMID:17441339
- Bub1b (BUB1 mitotic checkpoint serine/threonine kinase B): ISO from CTD PMID:28553959
- Ccnd2 (cyclin D2): ISO PMID:11358847
- Ccne1 (cyclin E1): ISO PMID:11358847
- Cd9 (CD9 molecule): ISO from CTD PMID:16168501
- Cdh13 (cadherin 13): ISO PMID:17029216
- Cdk4 (cyclin-dependent kinase 4): ISO PMID:11358847
- Cdkn2a (cyclin-dependent kinase inhibitor 2A): ISO PMID:9554401
- Dmrt1 (doublesex and mab-3 related transcription factor 1): ISO from CTD PMID:20543847
- Dppa3 (developmental pluripotency-associated 3): ISO from CTD PMID:16168501
- Erbb2 (erb-b2 receptor tyrosine kinase 2): ISO PMID:12926088
- Ercc1 (ERCC excision repair 1, endonuclease non-catalytic subunit): ISO from CTD PMID:19956886
- Ercc4 (ERCC excision repair 4, endonuclease catalytic subunit): ISO from CTD PMID:19956886
- Fhit (fragile histidine triad diadenosine triphosphatase): ISO PMID:14670177
- Gdf3 (growth differentiation factor 3): ISO from CTD PMID:16168501
- H19 (H19 imprinted maternally expressed transcript): ISO PMID:16434968
- Inha (inhibin subunit alpha): ISO PMID:18413775
- Jup (junction plakoglobin): ISO PMID:14670177
- Kit (KIT proto-oncogene receptor tyrosine kinase): ISO PMID:17768701; ISO PMID:18006222
- Kitlg (KIT ligand): ISO from CTD PMID:19483681
- Lrp6 (LDL receptor related protein 6): ISO PMID:12660824
- Mlh1 (mutL homolog 1): ISO PMID:16309235
- Msh2 (mutS homolog 2): disease progression, ISO PMID:15492498
- Nanog (Nanog homeobox): ISO from CTD PMID:16168501
- Nme2 (NME/NM23 nucleoside diphosphate kinase 2): ISO PMID:9334657
- Pcna (proliferating cell nuclear antigen): disease progression, ISO PMID:10533299
- Pdgfra (platelet derived growth factor receptor alpha): ISO PMID:11920744; ISO PMID:8610136
- Pdpn (podoplanin): ISO PMID:16736189
- Phc1 (polyhomeotic homolog 1): ISO from CTD PMID:16168501
- Pou5f1 (POU class 5 homeobox 1): ISO from CTD PMID:16168501
- Rhoa (ras homolog family member A): ISO PMID:15269155 | disease progression, ISO PMID:11872041
- Rock1 (Rho-associated coiled-coil containing protein kinase 1): disease progression, ISO PMID:11872041
- RT1-Db1 (RT1 class II, locus Db1): susceptibility, ISO PMID:8712095; ISO PMID:9374382
- Scnn1a (sodium channel epithelial 1 subunit alpha): ISO from CTD PMID:16168501
- Slc2a3 (solute carrier family 2 member 3): ISO from CTD PMID:16168501
- Trip13 (thyroid hormone receptor interactor 13): ISO from CTD PMID:28553959

Identifier: DOID:9000457
Synonyms: germ cell and embryonal neoplasm; Germ Cell and Embryonic Neoplasms; Neoplasms, Embryonal and Mixed
Parent terms: is a Neoplasms by Histologic Type
Child terms with annotated genes: neuroectodermal tumor (342); germ cell and embryonal cancer (71); gonadoblastoma (2); chordoma (4); trophoblastic neoplasm (18); Testicular Germ Cell Tumor (182); Mesonephroma (10)
